Organism: Homo sapiens
Source: Enrichr library Virus-Host PPI P-HIPSTer 2020
Set type: human proteins that interact, or are predicted to interact, with a virus or viral protein
Resource: http://phipster.org/

Genes (16):
- RAD23B (RAD23 nucleotide excision repair protein B)
- STAT1 (signal transducer and activator of transcription 1)
- CTNNB1 (catenin beta 1)
- ESR1 (estrogen receptor 1)
- COPB1 (coat protein complex I subunit beta 1)
- BAG3 (BAG cochaperone 3)
- HSPA4 (heat shock protein family A (Hsp70) member 4)
- FN1 (fibronectin 1)
- PPP2R1B (protein phosphatase 2 scaffold subunit Abeta)
- APP (amyloid beta precursor protein)
- YWHAQ (tyrosine 3-monooxygenase/tryptophan 5-monooxygenase activation protein theta)
- YWHAZ (tyrosine 3-monooxygenase/tryptophan 5-monooxygenase activation protein zeta)
- YWHAE (tyrosine 3-monooxygenase/tryptophan 5-monooxygenase activation protein epsilon)
- EP300 (EP300 lysine acetyltransferase)
- UBC (ubiquitin C)
- GRB2 (growth factor receptor bound protein 2)

Gene set: WU Polyomavirus Small T antigen
